Kinase: CDK3 (cyclin dependent kinase 3)
Species: Homo sapiens
Database: KEA3, BioGRID 2021 library
Content: binding partners from BioGRID

Interacting proteins (72):
- CDK5R1 (cyclin dependent kinase 5 regulatory subunit 1)
- STIP1 (stress induced phosphoprotein 1)
- LHX4 (LIM homeobox 4)
- CCND1 (cyclin D1)
- CUL1 (cullin 1)
- CDC25A (cell division cycle 25A)
- CDKN1A (cyclin dependent kinase inhibitor 1A)
- LHX3 (LIM homeobox 3)
- SPDYE4 (speedy/RINGO cell cycle regulator family member E4)
- PPARA (peroxisome proliferator activated receptor alpha)
- CDK1 (cyclin dependent kinase 1)
- CCNB1 (cyclin B1)
- CCNE2 (cyclin E2)
- CCNH (cyclin H)
- AKT2 (AKT serine/threonine kinase 2)
- COPS6 (COP9 signalosome subunit 6)
- HSP90AB1 (heat shock protein 90 alpha family class B member 1)
- CCND3 (cyclin D3)
- CCNI (cyclin I)
- SHLD2 (shieldin complex subunit 2)
- STN1 (STN1 subunit of CST complex)
- PAX5 (paired box 5)
- PGRMC1 (progesterone receptor membrane component 1)
- EIF2AK2 (eukaryotic translation initiation factor 2 alpha kinase 2)
- HEXIM1 (HEXIM P-TEFb complex subunit 1)
- STK3 (serine/threonine kinase 3)
- CABLES2 (Cdk5 and Abl enzyme substrate 2)
- FOXP2 (forkhead box P2)
- COPS5 (COP9 signalosome subunit 5)
- TRIM63 (tripartite motif containing 63)
- CDC25B (cell division cycle 25B)
- CKS1B (CDC28 protein kinase regulatory subunit 1B)
- SNW1 (SNW domain containing 1)
- OTX2 (orthodenticle homeobox 2)
- FKBP5 (FKBP prolyl isomerase 5)
- OR2G6 (olfactory receptor family 2 subfamily G member 6)
- HSPA8 (heat shock protein family A (Hsp70) member 8)
- LARP7 (La ribonucleoprotein 7, transcriptional regulator)
- CCNC (cyclin C)
- MEOX2 (mesenchyme homeobox 2)
- SKP2 (S-phase kinase associated protein 2)
- APP (amyloid beta precursor protein)
- SKP1 (S-phase kinase associated protein 1)
- CDKN1C (cyclin dependent kinase inhibitor 1C)
- NEDD4L (NEDD4 like E3 ubiquitin protein ligase)
- HSP90AA1 (heat shock protein 90 alpha family class A member 1)
- HSPA4 (heat shock protein family A (Hsp70) member 4)
- ARRB2 (arrestin beta 2)
- PAX8 (paired box 8)
- NELFA (negative elongation factor complex member A)
- HSP90AB4P (heat shock protein 90 alpha family class B member 4, pseudogene)
- TRIM55 (tripartite motif containing 55)
- CDT1 (chromatin licensing and DNA replication factor 1)
- CKS2 (CDC28 protein kinase regulatory subunit 2)
- CDKN1B (cyclin dependent kinase inhibitor 1B)
- CDK2 (cyclin dependent kinase 2)
- PAX6 (paired box 6)
- CCNA2 (cyclin A2)
- FRS2 (fibroblast growth factor receptor substrate 2)
- STK4 (serine/threonine kinase 4)
- B3GNT2 (UDP-GlcNAc:betaGal beta-1,3-N-acetylglucosaminyltransferase 2)
- EEF1A2 (eukaryotic translation elongation factor 1 alpha 2)
- TFDP1 (transcription factor Dp-1)
- HSPA1L (heat shock protein family A (Hsp70) member 1 like)
- RB1 (RB transcriptional corepressor 1)
- SNIP1 (Smad nuclear interacting protein 1)
- HSP90AA5P (heat shock protein 90 alpha family class A member 5, pseudogene)
- GMNN (geminin DNA replication inhibitor)
- CDK5 (cyclin dependent kinase 5)
- RACGAP1 (Rac GTPase activating protein 1)
- CCNE1 (cyclin E1)
- IGF1R (insulin like growth factor 1 receptor)
